Organism: Homo sapiens
Source: Harmonizome dataset CCLE Cell Line Gene Expression Profiles
Set type: cell line
Association: gene-cell line associations by differential expression of gene across cell lines
Measurement: gene expression by microarray

High expression (168):
SYCE1, AP1G1, TENT5B, ATMIN, ERICH5, KLHL34, SULT2B1, AKT1S1, SNRNP25, TGOLN2, KCNB1, ATXN1L, PDPR, PHLPP2, BBS9, CAPN14, ABHD8, AAK1, FBXO27, MARVELD3, ZFP42, SPINK6, SLC44A2, UBE2D4, CASP14,
ARHGAP35, DAG1, PPP1R1C, MALSU1, TTPAL, CRABP2, MFAP3L, TAX1BP1, BZW2, STRN4, CENPN, IST1, ALPP, CMTM1, CNEP1R1, CTSV, GLG1, CAMK2G, E2F1, MROH1, TEX2, PDXDC1, GAN, KNOP1, SPTAN1,
C7orf25, SLC7A6, WWC2, CALM3, VPS35, CKLF, DMPK, BPIFC, UBFD1, SLC2A4RG, CNNM1, HSPBP1, A2ML1, KCNS1, IFIT2, SNX8, RALGAPB, NDST1, LYRM1, URGCP, CMC2, FBXO2, CCR3, PAK4, TNNC1,
MRTFB, RHBDF1, SCD5, TENT4B, PLIN4, DGCR5, KLK5, RIPOR1, LOC541472, CCNYL1, EI24, IFNL1, SF3B3, DHX38, ZNFX1, WDR38, TINCR, LITAF, RHOD, KARS1, ERCC4, BCAR4, CHST6, CDH3, SLC1A6,
GFOD2, DCUN1D3, SYT16, TMEM267, SLC27A6, PP14571, FLVCR2, C1QTNF6, PALB2, MICALL1, OSR2, SDC4, IFIT1, TCF7L1, FXYD7, SFTPD, ARHGAP44, COG4, RASIP1, BBOX1, ACSF2, MINK1, IVL, EFR3A, PHAF1,
ROMO1, ANKRD2, AKTIP, TMEM170A, VPS4A, PAQR7, SHCBP1, AGFG2, TMEM184A, SLC7A6OS, SYS1, MTSS2, OPA3, PSORS1C2, ITFG1, ZG16, DHX34, HSPA2, GNG13, PRRG4, EIF2AK2, ZNF341, GLI4, S100A12, NCCRP1,
UQCC5, GARRE1, RSPO2, RRN3, GSS, SEPTIN7, CDR2L, KLHL7, ZNF876P, GDE1, ANLN, PDGFB, PPP1R13L, UBTD1, NAPA, TMED4, SETD3, MX1

Low expression (142):
DTNBP1, JARID2, SWT1, DEAF1, CD320, OSGEP, APBA3, NXPH1, PIM2, PHF2P1, CCNB1IP1, MICU2, MAP2K5, RNF8, GMPR2, TBPL1, MTIF3, POLR1D, RCBTB1, ACTA1, TNKS, METTL3, NADSYN1, FNTA, SDCCAG8,
ALG5, NDUFA7, FBXO9, DACH1, PDSS2, FBXL4, MED12, RPLP2, TPP2, C11orf58, ANKRD10, PHRF1, ZNF195, MAN2B1, RPL30, RBM26-AS1, HDGFL2, IKBKB, CIRBP, CSNK1G2, SBSPON, PXYLP1, PRB3, SLC10A4, PSMA1,
SNHG5, TPT1, RPL10L, TMTC4, PLPBP, MRPS31, TRIM27, RNASEH2B, COLQ, EEFSEC, TPP1, SNORD8, RRP8, FAM117B, KLHL17, KCNJ4, DOP1A, PCDHB3, TALDO1, MTMR6, SPTY2D1, ZCWPW2, PLK3, HS6ST3, WDR37,
CDH12, TOX4, ELP3, NUP98, KRT12, INTS11, GAGE1, MTRES1, ABHD13, OR5J2, EFL1, RNF170, ZNF275, ZBTB20, PSME1, PRKY, DNAH7, ALDH1A2, MYO1A, SPATA42, L1TD1, TRPM3, KAT6A, DMRT1, OAZ1,
ARAP1, RAPGEF4, METTL17, SIGLEC8, ARMC10, CUL4A, ZUP1, AXDND1, USPL1, SCN9A, ESD, DNPH1, POGLUT1, DIS3, ZKSCAN3, PHF3, PARP8, HCG4B, POPDC2, MTDH, RWDD1, RWDD2A, CCDC25, SND1, EEF1AKMT1,
PMS1, TDP2, LOC400548, GPAT4, VPS36, SLC22A3, EEF1A1, SEC63, SAAL1, TRIM54, ELAVL1, RFXAP, SMIM29, ZBTB24, RPL36, PCID2, TGDS

Gene set: NCIH1650
